Organism: Pseudomonas aeruginosa PAO1
Source: Gene Ontology annotations
Aspect: molecular function
Evidence codes: IBA biological aspect of ancestor

Genes annotated directly (1):
- PA3306 (hypothetical protein): enables, IBA

GO term: cytosine C-5 DNA demethylase activity
Catalysis of the reaction: methyl-dCpdG DNA + H2O = dCpdG DNA + methanol. This reaction is the hydrolytic removal of the methyl group on the 5 position of cytosine in DNA.
Identifier: GO:0051747
Synonyms: DNA methyltransferase activity acting on cytosine C-5
Parent terms: is a hydrolase activity; is a DNA demethylase activity
